L-aspartate transmembrane transporter activity
Saccharomyces cerevisiae S288C, Gene Ontology annotations

Enables the transfer of L-aspartate from one side of a membrane to the other. L-aspartate is the anion derived from aspartic acid.

Identifier: GO:0015183
Parent terms: is a acidic amino acid transmembrane transporter activity; is a L-amino acid transmembrane transporter activity; is a C4-dicarboxylate transmembrane transporter activity
Aspect: molecular function
Evidence codes: IBA biological aspect of ancestor; IDA direct assay; IMP mutant phenotype

Genes annotated directly (4):
- AGC1 (citrin): enables, IDA PMID:14622413; IBA
- AVT6 (aspartate/glutamate transporter): enables, IMP PMID:11274162
- ODC1 (mitochondrial 2-oxodicarboxylate carrier): enables, IBA
- ODC2 (mitochondrial 2-oxodicarboxylate carrier): enables, IBA
